A-315456
Homo sapiens, DSigDB

Evidence: ChEMBL activity

Targets (5):
- CYP1A2 (cytochrome P450 family 1 subfamily A member 2): AC50 316.23 nM
- CYP2C9 (cytochrome P450 family 2 subfamily C member 9): AC50 630.96 nM; Potency 631.0 nM
- CYP2C19 (cytochrome P450 family 2 subfamily C member 19): AC50 7.94 nM; Potency 7.9 nM
- CYP3A4 (cytochrome P450 family 3 subfamily A member 4): AC50 316.23 nM; Potency 316.2 nM
- CYP2D6 (cytochrome P450 family 2 subfamily D member 6 (gene/pseudogene)): Potency 7943.3 nM; AC50 7943.28 nM
